# spastic paraplegia

Organism: Homo sapiens
Source: Enrichr library OMIM Disease
Set type: genes associated with a disease
Resource: http://www.omim.org/downloads

Genes (32):
- ALDH18A1 (aldehyde dehydrogenase 18 family member A1)
- ATL1 (atlastin GTPase 1)
- B4GALNT1 (beta-1,4-N-acetyl-galactosaminyltransferase 1)
- BSCL2 (BSCL2 lipid droplet biogenesis associated, seipin)
- CCT5 (chaperonin containing TCP1 subunit 5)
- CYP7B1 (cytochrome P450 family 7 subfamily B member 1)
- DDHD1 (DDHD domain containing 1)
- FA2H (fatty acid 2-hydroxylase)
- HSPD1 (heat shock protein family D (Hsp60) member 1)
- KIF5A (kinesin family member 5A)
- NIPA1 (NIPA magnesium transporter 1)
- PLP1 (proteolipid protein 1)
- PNPLA6 (patatin like domain 6, lysophospholipase)
- REEP1 (receptor accessory protein 1)
- RTN2 (reticulon 2)
- SLC33A1 (solute carrier family 33 member 1)
- SPAST (spastin)
- SPG11 (SPG11 vesicle trafficking associated, spatacsin)
- SPG14 (spastic paraplegia 14 (autosomal recessive))
- SPG16 (spastic paraplegia 16 (complicated, X-linked recessive))
- SPG19 (spastic paraplegia 19 (autosomal dominant))
- SPG24 (spastic paraplegia 24 (autosomal recessive))
- SPG25 (spastic paraplegia 25 (autosomal recessive, with disc herniation))
- SPG27 (spastic paraplegia 27 (autosomal recessive))
- SPG29 (spastic paraplegia 29 (autosomal dominant))
- SPG34 (spastic paraplegia 34 (autosomal dominant))
- SPG37 (spastic paraplegia 37 (autosomal dominant))
- SPG7 (SPG7 matrix AAA peptidase subunit, paraplegin)
- SPOAN
- WASHC5 (WASH complex subunit 5)
- ZFYVE26 (zinc finger FYVE-type containing 26)
- ZFYVE27 (zinc finger FYVE-type containing 27)
